Organism: Mus musculus
Source: Enrichr library MGI Mammalian Phenotype Level 4 2024
Set type: genes associated with a phenotype
Resource: http://www.informatics.jax.org/

Genes (13):
Anks6, Ccdc40, Cfap45, Dnaaf4, Dnah5, Foxj1, Invs, Megf8, Mgrn1, Mns1, Mosmo, Odad4, Zic3

Set: Lung Situs Inversus MP:0010854
